Blastomyces gilchristii SLH14081: curated Gene Ontology annotations
Source: UniProt-GOA
Evidence codes: EXP inferred from experiment; IDA direct assay; ISS sequence or structural similarity

L-homoserine biosynthetic process (biological process, GO:0009090)
- BDBG_16922 (Aspartate-semialdehyde dehydrogenase): involved in, IDA PMID:30107909

L-threonine biosynthetic process (biological process, GO:0009088)
- BDBG_16922: involved in, IDA PMID:30107909

aspartate-semialdehyde dehydrogenase (NADP+) activity (molecular function, GO:0004073)
- BDBG_16922: enables, IDA PMID:30107909; enables, EXP PMID:29608391

metallocarboxypeptidase activity (molecular function, GO:0004181)
- ECM14 (Inactive metallocarboxypeptidase ECM14): NOT enables, ISS

signal peptidase activity (molecular function, GO:0009003)
- SEC11 (Signal peptidase complex catalytic subunit SEC11): enables, ISS

endoplasmic reticulum membrane (cellular component, GO:0005789)
- SEC11: located in, ISS

extracellular region (cellular component, GO:0005576)
- ECM14: located in, ISS

nucleus (cellular component, GO:0005634)
- BDBG_16922: located in, ISS

vacuolar membrane (cellular component, GO:0005774)
- BDBG_05051 (Vacuolar membrane protease): located in, ISS

vacuole (cellular component, GO:0005773)
- ECM14: located in, ISS
